Organism: Candidozyma auris
Source: Gene Ontology annotations
Aspect: molecular function
Evidence codes: IEA electronic annotation

Genes annotated directly (1):
- CJI97_002796: enables, IEA

GO term: dihydroorotate dehydrogenase activity
Catalysis of the reaction: (S)-dihydroorotate + A = AH(2) + orotate.
Identifier: GO:0004152
Parent terms: is a oxidoreductase activity, acting on the CH-CH group of donors
